# DNA helicase activity (GO:0003678)

Organism: Caenorhabditis elegans
Source: WormEnrichr library GO Molecular Function AutoRIF Predicted zscore
Set type: genes predicted for the term from their co-expression with genes already linked to it

Genes (200):
aap-1, ani-1, apc-1, apc-17, apr-1, aspm-1, athp-1, athp-2, atm-1, attf-3, B0511.12, bath-11, bath-12, bath-19, bath-34, bath-7, bltp-2, bmk-1, brf-1, btf-1, C09D4.4, C16C8.21, C18H2.2, C27F2.7, C28A5.1,
C30G12.6, C32D5.10, C50B6.3, C50F2.2, ced-5, citk-2, clk-2, cmtr-1, D1044.6, dcaf-1, dcr-1, ddb-1, depd-5, dgk-4, dhc-1, dna-2, dock-11, dog-1, dom-3, duo-1, duo-3, ecps-1, eel-1, ego-1, F01G4.4,
F26F2.7, F26G1.1, F52C6.3, F54B3.1, fbxa-198, fcd-2, gcn-2, gei-6, gex-3, gldr-2, glp-1, gon-4, gsox-1, hcp-1, hecd-1, heri-1, him-1, hira-1, hmp-2, hrpk-2, htp-3, hum-2, icp-1, ints-1, ints-2,
isw-1, jmjd-1.2, K03H1.11, K05C4.4, K06B9.4, K12D12.5, kin-18, kin-4, klp-19, lat-1, let-363, let-711, let-716, let-765, lex-1, lin-13, lin-49, lrg-1, lst-6, M116.5, mask-1, mel-28, mes-3, mes-4, met-2,
mip-2, mlst-8, mre-11, msh-5, msh-6, mtk-1, mut-7, nefr-1, nfi-1, nmy-2, nos-1, npp-10, npp-14, npp-15, npp-21, npp-3, npp-6, ocrl-1, par-3, par-4, phka-1, picd-1, pid-5, pik-1, pold-1,
pole-1, polq-1, ppm-1.D, prp-8, ptc-1, R05D3.12, R10H10.7, R119.1, R11D1.1, rad-50, rcor-1, rde-1, rev-3, rgr-1, rict-1, rig-4, rin-1, rmh-1, rod-1, rrf-3, rtel-1, sas-1, scc-1, scc-2, scc-3,
scpr-1, sep-1, sin-3, sinh-1, smc-3, smc-4, smc-5, smc-6, smg-3, smgl-2, snpc-4, spd-5, spr-5, srgp-1, ssl-1, sumv-1, T11G6.5, T16G12.6, T24B8.7, T26A5.2, taf-1, tbcd-1, tbck-1, thoc-2, tim-1,
toe-1, tra-2, trr-1, ubr-4, ubr-5, unc-40, unc-71, usp-48, vab-1, vps-8, W09D6.1, Y119C1A.1, Y35H6.3, Y37H2A.18, Y37H2A.7, Y53C10A.1, Y57A10A.4, Y79H2A.4, ythc-2, zim-3, ZK688.5, ZK809.5, znfx-1, ztf-20, zyg-9
